negative regulation of iron export across plasma membrane
Rattus norvegicus, Gene Ontology annotations

Any process that stops, prevents or reduces the frequency, rate or extent of export of iron ions from inside of a cell, across the plasma membrane and into the extracellular region.

Identifier: GO:1904039
Parent terms: is a negative regulation of iron ion transmembrane transport; is a regulation of iron export across plasma membrane
Regulates: negatively regulates iron ion export across plasma membrane
Aspect: biological process
Evidence codes: ISO sequence orthology

Genes annotated directly (1):
- Hamp (hepcidin antimicrobial peptide): involved in, ISO
